Organism: Drosophila melanogaster
Source: FlyEnrichr library GO Biological Process GeneRIF Predicted zscore
Set type: genes predicted for the term from their co-expression with genes already linked to it

Genes (81):
Jra, upd3, SelG, Xbp1, wkd, Hnf4, LamC, pigs, Rab7, Spn42Da, cv-2, hry, Socs36E, CrebB, Vps2, dia, PGRP-LB, p130CAS, Gclc, Myo31DF, betaTub97EF, EndoGI, Thor, l(2)gd1, stck,
crq, pirk, ALiX, CHMP2B, PGRP-LA, Sox21a, insc, Rel, Esyt2, Lip4, Idgf3, Gadd45, Ssk, Itgbn, Lpin, PGRP-SD, TyrR, Grip, Tep4, Syb, PGRP-LF, shrb, mesh, mthl10, Mfe2,
vri, GlcT, GATAe, Galphaf, Prestin, Rab5, esg, mew, wdp, puc, Gmap, GEFmeso, Lfg, Synd, PGRP-LC, Gk1, exex, Rab9, mys, Efr, Mctp, Dif, Ets21C, Pkg21D, Rac2,
dl, scb, IP3K2, Myd88, peb, Mmp1

Gene list: negative regulation of peptidoglycan recognition protein signaling pathway (GO:0061060)
